BHLHE40 (Homo sapiens): relations recorded in MSigDB transcription factor motif sets

BHLHE40 has its expression controlled by DDIT3; E4F1; EGR4; ESRRA; FOXN1; HAND1; HLF; LEF1; MAZ; MEF2A; MEIS1; MYB; MYC; NR1H4; NR3C1; NR6A1; PAX3; PGR; SP1; VDR; ZBTB14.